Organism: Mus musculus
Source: miEAA, miRBase Seed family mature

microRNAs (1):
- mmu-miR-196b-3p

microRNA set: CGACAGC
